Organism: Rattus norvegicus
Source: Rat Genome Database disease ontology annotations
Evidence codes: ISO sequence orthology

Genes annotated directly (1):
- Alg6 (ALG6, alpha-1,3-glucosyltransferase): ISO from CTD; ISO from OMIM; ISO from ClinVar PMID:10359825

Disease: congenital disorder of glycosylation Ic
A congenital disorder of glycosylation I that is characterized by psychomotor retardation with delayed walking and speech, hypotonia, seizures, and sometimes protein-losing enteropathy and has material basis in homozygous or compound heterozygous mutation in the ALG6 gene on chromosome 1p31.
Identifier: DOID:0080555
Synonyms: ALG6-CONGENITAL DISORDER OF GLYCOSYLATION 1C; ALG6-RELATED CONDITION; carbohydrate-deficient glycoprotein syndrome type I, with deficient glycosylation of dolichol-linked oligosaccharide; carbohydrate-deficient glycoprotein syndrome type V; CDG1C; CDG Ic
Parent terms: is a congenital disorder of glycosylation type I; is a autosomal recessive disease
